bleach hypersensitive WBPhenotype:0000586
Caenorhabditis elegans, WormEnrichr library Phenotypes WormBase 2018

Set type: genes associated with a phenotype

Genes (12):
- 21ur-15611 (ncRNA)
- 21ur-8828 (ncRNA)
- ain-2 (ALG-1)
- bah-1 (Glycosyltransferase family 92 protein)
- bus-16
- bus-17 (Hexosyltransferase)
- bus-18 (Lysophosphatidylinositol acyltransferase 10)
- bus-19 (VTT domain-containing protein)
- bus-8
- bus-8A (Ovule protein)
- glf-1 (Amine oxidase domain-containing protein)
- ptps-1 (Putative 6-pyruvoyl tetrahydrobiopterin synthase)
